# PD227464

Organism: Homo sapiens
Source: Probes & Drugs

Targets (11):
- ALDH1A1 (aldehyde dehydrogenase 1 family member A1): biochemical pActivity 4.4
- AMPC: biochemical pActivity 4.0
- CAPN2 (calpain 2): biochemical pActivity 5.26
- HIF1A (hypoxia inducible factor 1 subunit alpha): biochemical pActivity 5.6
- HTT (huntingtin): biochemical pActivity 4.85
- KMT2A (lysine methyltransferase 2A): biochemical pActivity 4.9
- LMNA (lamin A/C): biochemical pActivity 4.6
- MAPT (microtubule associated protein tau): biochemical pActivity 4.65
- MEN1 (menin 1): biochemical pActivity 4.9
- PKM (pyruvate kinase M1/2): biochemical pActivity 4.45
- STAT6 (signal transducer and activator of transcription 6): biochemical pActivity 4.8
